Organism: Homo sapiens
Source: DGIdb

Targets (4):
- ADORA3 (adenosine A3 receptor): agonist; GuideToPharmacology
- ADORA2A (adenosine A2a receptor): agonist; GuideToPharmacology
- ADORA2B (adenosine A2b receptor): agonist; GuideToPharmacology
- ADORA1 (adenosine A1 receptor): agonist; GuideToPharmacology

Compound: (S)-PIA
